# SOX2 (SRY-box transcription factor 2)

Organism: Homo sapiens
Source: ChEA3 tissue library, adipose
Content: genes co-expressed with the factor in samples of this tissue

Co-expressed genes (300):
GAPDHP44, CHCHD3P1, KRT89P, CYCSP1, GAPDHP65, CTB-23I7.2, VDAC1P3, RP5-1053E7.3, RP11-672L10.5, GAPDHP63, IGBP1P3, VDAC1P2, ALDOAP1, CYCSP38, GAPDHP51, RP1-101G11.2, RP3-507I15.1, PRR13P4, ACTN3, DPP3P1, RP11-30K9.7, RP3-352A20.1, RPL15P1, ALDOAP2, NPM1P37,
FARSBP1, RP11-524L6.2, RP11-516A11.1, FABP3P2, AP000619.6, AC092569.2, RP11-44N17.1, UBE2D3P2, ZFAND6P1, NUTF2P7, FDPSP1, KRT18P33, RCC2P4, PA2G4P1, RP4-570O12.2, MTCO1P24, NDUFB9P2, GAPDHP37, VDAC1P11, COPS5P1, RP11-12M9.4, EEF1A1P12, RP11-12P19.2, CTB-52I2.4, RPS4XP20,
DPP3P2, RP4-654C18.1, COX6CP16, NPM1P49, UBE2NL, THUMPD3P1, PKMP1, RP11-388B24.4, VDAC1P5, DNAJB1P1, RP11-109P14.8, GMFBP1, GAPDHP29, RP3-426I6.2, AC092573.2, RPL7AP38, CTAGE12P, AFG3L2P1, CTA-714B7.4, EEF1A1P16, CTAGE10P, RP11-467N20.7, OR7E162P, PMPCAP1, RP11-164H5.1,
RPL7P5, SUCLA2P3, RP11-429H5.1, RPLP0P11, EIF5AP4, RP13-313G19.2, PAICSP2, FAF2P1, RP11-538P18.1, RP13-93L13.2, PPP1R14BP2, ABCD1P5, IPO7P2, RP11-347C18.1, PCNPP3, CTD-2538A21.1, HSPD1P2, AC104651.2, ATP5F1BP1, RPL36AP21, ATP5PBP7, RP11-220H4.6, COP1P1, TCEA1P3, TBCAP1,
TNRC18P2, EEF1B2P2, DCAF8L2, EEF1A1P24, RP11-325O24.2, GAS2L1P2, PKMP4, RAB1C, PIN4P1, IMMTP1, LA16C-3G11.7, AC079305.5, RPL24P4, RPL4P3, NUFIP1P1, RPS4XP6, SEPHS1P4, RPL4P2, RPL17P51, RP11-265G8.3, EEF1GP3, RP11-379K17.5, ANP32BP3, FOXN3P1, SOX1,
API5P1, KRT19P1, WWP1P1, RPS8P3, EEF1A1P17, RP4-785G19.2, RPS8P6, RBMXP1, CTC-398G3.2, ATP5MC2P1, GS1-590J6.2, DYNLL1P3, SETP1, RP11-458F8.3, KB-1205A7.1, C1DP2, RP11-92C4.4, RP11-229A12.2, TECRP2, AC104131.1, ATP5F1AP7, TCP1P1, RP11-555H23.1, RPL7AP60, DNAJC19P9,
SDHDP2, SMARCE1P1, RP11-460I13.6, NMD3P1, BMI1P1, AC016716.1, RPS7P6, PA2G4P2, NAP1L1P2, RP11-561N12.1, RP3-514P16.1, VPS35P1, AC108039.1, COX5BP1, VDAC1P10, CYCSP33, RPL36AP6, AC114755.4, PSMD8P1, CTD-2544L4.1, RPS15AP25, VTI1BP1, RP11-643G16.3, AF131215.1, RP11-356M20.1,
HSPD1P8, PPP1R3A, RPL12P21, AC104076.2, RP11-438O11.1, RP11-37J13.1, AC016772.4, RP11-267D19.2, RANP6, RP11-352B15.5, SFN, CNOT7P1, EXOC5P1, CTD-2061E19.1, RPSAP11, BTF3P4, SLC25A5P8, RP11-543B16.2, RP11-204K16.1, PGK1P2, RP13-347D8.1, RP11-347H15.2, RP11-567G24.1, RP1-136J15.5, RPS4XP21,
RPL29P24, SETP3, RP11-440K22.1, AC009413.2, RP11-313E4.1, NACA3P, SOCS5P5, RNF5P1, TMPOP2, AC026271.5, AC099535.4, MYL7, FOXJ1, RPS17P2, ALDH7A1P3, EIF5AP2, RP1-261D10.1, RANP5, RP11-451J24.1, RP11-718B12.1, CACYBPP2, AC068137.13, RP11-543E8.2, ATP2A1, RPSAP28,
RP11-30M20.1, RPL31P11, SMARCE1P3, TNNI3, RP11-959F10.5, BTF3P7, ANP32BP1, RPL12P4, RPSAP25, RPL17P20, SUCLG2P2, EEF1A1P38, MYH6, RP11-307I14.2, RP11-389O22.4, RPSAP23, AC010894.4, BTF3L4P1, RP1-144F13.4, RP3-417G15.1, NPM1P52, MEMO1P3, SERBP1P3, AC006445.6, YWHABP1,
ENSAP2, RP11-42D20.1, RP11-214N15.5, RP11-138H8.4, EEF1A1P7, RP11-364L4.1, DHX9P1, RP11-104D3.2, OLA1P1, SNRPCP10, H3P38, EEF1A1P10, NPM1P43, RPL4P4, RP11-154D3.1, EEF1A1P15, RP11-215P8.1, CYCSP52, AC000077.2, RPS4XP19, RPL21P13, RP11-272G22.2, RP3-406A7.1, RP5-1158E12.2, HPRT1P2,
KRT8P5, TLK1P1, TUBB8, AC007395.4, RP3-406A7.3, RP11-296A18.5, TGIF1P1, ATP6V1E1P1, MTHFD1P1, AC017079.3, RP11-126D17.1, BRD7P5, RP11-343B5.1, AC016712.2, NPM1P8, PIP5K1P1, ARHGAP42P1, RP11-142L4.2, CTC-260E6.2, RP11-329A14.2, RPL34P33, RPS4XP17, TUBB8P9, RP11-51O6.1, HSPD1P1
